Organism: Danio rerio
Source: ZFIN single-gene phenotypes, by affected structure or process
Aspect: biological process

Genes whose perturbation gives this phenotype (1):
- prnpb (prion protein b): (disrupted) WT + MO2-prnpb ZDB-PUB-090318-9; (disrupted) WT + MO1-prnpb ZDB-PUB-090318-9

Phenotype: calcium-independent cell-cell adhesion
The attachment of one cell to another cell via adhesion molecules that do not require the presence of calcium for the interaction.
Identifier: GO:0016338
Parent terms: is a cell-cell adhesion
